BARX2 (BARX homeobox 2)
Homo sapiens, ChEA3 tissue library, pancreas

Content: genes co-expressed with the factor in samples of this tissue

Co-expressed genes (300):
SDR42E1P4 GSDMC NET1 PLAU GABRP RP11-64D22.5 SDR42E1P3 RP11-1396O13.15 PLAAT4 PRDM8 ATG16L1 ATP5F1AP1 AQP5 GRB7 ARF6 BCAT1 CH17-431G21.1 KRT19 FAM3C2P ATP5F1AP8 TBC1D3 FUNDC2P4 ZBTB45P2 IGHV7-81 EZR
IGHVII-78-1 B4GALT4 ADAM9 ANTXR2 CAPN2 ALDH1A3 RPL7P43 LL0YNC03-29C1.1 RCOR1 WWTR1 EIF4A1P12 ADAM8 MPZL2 RP11-356M20.1 ST6GALNAC1 TGFB2 ASPH TCN1 FAM3C TNFRSF10A ITGB1 RP1-272E8.1 IFITM4P SDR42E1P2 FRRS1
KRT23 ATP5F1AP10 RASA1 RMDN3 INPP4B SLC39A11 RNF17 PRR11 TNFRSF6B MYOF TMEM154 PADI1 TNFRSF10D PCSK9 SPTLC2 RBMY2JP TSPAN15 LY6K TPSP2 HEXIM1 KLHDC7A ADAM20P3 AC006449.1 AC006449.2 SLCO1B7
LIPH CH17-8C20.4 SEMA3A F2R DLST MMEL1 PTBP1P BIK TTC9 MBOAT1 ZKSCAN8P1 LASP1 IGHV3-79 LEMD1 MALL HFE ABI3BP SLC6A14 RP11-545J16.1 IGKV1OR-2 ZBTB45P1 ADGRF1 ARHGAP23 HK2 DEPDC1B
FUT8 AGPAT3 RP11-934B9.3 LIPM TMEM51 RUMY3 RP11-22B23.2 EREG LRRC8A PYGB IRS1 TINAGL1 RP11-295P22.2 MRPL45 RBMS1P1 ACSL5 SLC50A1 RP11-515E23.1 HMGB3P10 S100A6 HCG4B LRRC37A6P EHF S100A16 HAUS4
RP11-77K12.5 DNMBP SMARCD2 MACC1 ITPRID2 CYP24A1 PTTG1IP CLMN PACSIN2 SMURF2 PSG3 ARB2BP SPRY1 RP11-34P13.16 AC090094.1 OR8R1P SLC14A1 SCD SIX4 MYO1E ACSF2 LCN2 AANAT IL15RA OSMR
RP11-486B10.4 CCDC9B B3GALT5 CPHL1P SLC12A2 RP11-251G23.2 AQP2 SPRY4 SEC14L1 MMP7 KRT15 TGM2 SLPI ZNF736P9Y GPR87 AC013268.3 TMEM139 RPL38P4 CYP27B1 RP11-132M7.2 TFAP2A SMAD3 RP11-445O16.2 HMGA1 ACTG1P13
PIWIL1 GPAT3 IL9RP3 TSPAN1 LINC03040 ABHD17C LINC01556 MICE TOP1 STK17A DDX52 TOP2A BCAR3 AC124944.4 CTB-52I2.4 KLK9 B3GNT3 STYK1 NEK6 CRIP1P4 SFTA2 AK3P2 NT5E CLDN9 LBR
RP11-551L14.8 HNRNPUL2 ELOVL1 BCL2L1 RCC2P1 SLC45A3 FDPS LIF LLNLF-191C12.1 ERO1A CTD-3199J23.6 ACSL3 PAX9 MRPL42P4 TGFA AC073464.4 PCDHGA12 CFL1P5 LGALS3 DTX2 FGFBP1 CALB2 WIPF2 COLGALT1 GJB4
CRIP1 RNF225 ITGA6 CCNG2 SPDEF AXL NPAS2 NUMB ADSS2 ZDHHC7 SNAPC1 TM4SF1 KLK8 ANXA2 C6orf15 IQGAP3 SMAGP MYC CNNM4 ISY1-RAB43 MOK LAD1 PRKCI ACSS2 RP11-125O5.2
ITGB2 LPCAT4 TBC1D3D COASY DARS2 GART CTD-2318O12.1 PLAAT3 OSBPL3 CD9 P2RY2 CPOX ICAM5 SQOR GALNT5 DCBLD2 ANO1 SLCO1B3 RPL5P19 CHST15 KCNK5 ZNF217 PFKP LRRC71 ANXA10
METTL27 MRPS36P5 CAST TRIM25 PLEKHG7 KRT18P34 LRP10 LMNB1 LTB4R2 SLC16A14 PHLDA1 RCC2 KIF18B TMPRSS4 PRX RP11-551L14.7 RP11-382A18.3 MTHFR CTF1 HOXB9 CREB3L4 EMP1 HCG9P5 GBP2 SH3RF1
